Debio 0932
Homo sapiens, Probes & Drugs

Targets (4):
- HSP90AA1 (heat shock protein 90 alpha family class A member 1): biochemical pActivity 7.24
- HSP90AB1 (heat shock protein 90 alpha family class B member 1): biochemical pActivity 7.2
- HSP90B1 (heat shock protein 90 beta family member 1): biochemical pActivity 6.72
- TRAP1 (TNF receptor associated protein 1): biochemical pActivity 5.8
